Organism: Caenorhabditis elegans
Source: WormEnrichr library Phenotypes WormBase 2018
Set type: genes associated with a phenotype

Genes (12):
mtm-1, cep-1, ttr-52, ced-4, ced-6, eya-1, ced-9, ced-3, mpk-1, C49A1.11, srgp-1, rad-51

Gene set: cell corpse number variant WBPhenotype:0000590
